Graves Disease
Homo sapiens, Enrichr library PhenGenI Association 2021

Set type: genes mapped to variants associated with a trait
Resource: https://www.ncbi.nlm.nih.gov/gap/phegeni

Genes (48):
- HLA-S (major histocompatibility complex, class I, S (pseudogene))
- KIF4CP (kinesin family member 4C, pseudogene)
- HLA-J (major histocompatibility complex, class I, J (pseudogene))
- CTLA4 (cytotoxic T-lymphocyte associated protein 4)
- PHLDB2 (pleckstrin homology like domain family B member 2)
- LINC02914 (long independently transcribed non-coding RNA 2914)
- MTCO3P1 (MT-CO3 pseudogene 1)
- ABCF1 (ATP binding cassette subfamily F member 1)
- CLNK (cytokine dependent hematopoietic cell linker)
- SLAMF6 (SLAM family member 6)
- LINC01016 (long independently transcribed non-coding RNA 1016)
- MACROD2 (mono-ADP ribosylhydrolase 2)
- MICD (MHC class I polypeptide-related sequence D (pseudogene))
- SNORD48 (small nucleolar RNA, C/D box 48)
- DHFRP2 (dihydrofolate reductase pseudogene 2)
- NPM1P33 (nucleophosmin 1 pseudogene 33)
- SLC25A27 (solute carrier family 25 member 27)
- VAV3 (vav guanine nucleotide exchange factor 3)
- POLR1HASP (POLR1H antisense, pseudogene)
- LINC01550 (long independently transcribed non-coding RNA 1550)
- GPR174 (G protein-coupled receptor 174)
- FCRL3 (Fc receptor like 3)
- TSHR (thyroid stimulating hormone receptor)
- MUC22 (mucin 22)
- ITPR3 (inositol 1,4,5-trisphosphate receptor type 3)
- HLA-DQB1 (major histocompatibility complex, class II, DQ beta 1)
- MIR3939 (microRNA 3939)
- SNORD52 (small nucleolar RNA, C/D box 52)
- HCG26 (HLA complex group 26)
- HCG22 (HLA complex group 22)
- ABO (ABO, alpha 1-3-N-acetylgalactosaminyltransferase and alpha 1-3-galactosyltransferase)
- TAP2 (transporter 2, ATP binding cassette subfamily B member)
- RNASET2 (ribonuclease T2)
- HLA-DRA (major histocompatibility complex, class II, DR alpha)
- RNPS1P1 (RNA binding protein with serine rich domain 1 pseudogene 1)
- TG (thyroglobulin)
- PSORS1C1 (psoriasis susceptibility 1 candidate 1)
- HLA-W (major histocompatibility complex, class I, W (pseudogene))
- BACH2 (BACH transcriptional regulator 2)
- FGFR3P1 (fibroblast growth factor receptor 3 pseudogene 1)
- LOC101926934
- TSBP1 (testis expressed basic protein 1)
- MLN (motilin)
- C1QTNF6 (C1q and TNF related 6)
- MICA (MHC class I polypeptide-related sequence A)
- C6orf15 (chromosome 6 open reading frame 15)
- BTNL2 (butyrophilin like 2)
- SNHG32 (small nucleolar RNA host gene 32)
